Organism: Drosophila melanogaster
Source: FlyEnrichr library GO Biological Process GeneRIF Predicted zscore
Set type: genes predicted for the term from their co-expression with genes already linked to it

Genes (106):
- wg (wingless)
- wnd (wallenda)
- Src42A (Src oncogene at 42A)
- Ser (Serrate)
- numb (numb)
- fra (frazzled)
- mirr (mirror)
- uif (uninflatable)
- Dlish (Dachs ligand with SH3s)
- gukh (GUK-holder)
- mTor (mechanistic Target of rapamycin)
- sas (stranded at second)
- tara (taranis)
- sdk (sidekick)
- 18w (18 wheeler)
- pk (prickle)
- brk (brinker)
- ptc (patched)
- trn (tartan)
- pzg (putzig)
- mth (methuselah)
- fng (fringe)
- qsm (quasimodo)
- EcR (Ecdysone receptor)
- Cad99C (Cadherin 99C)
- hbs (hibris)
- Kdm2 (Lysine demethylase 2)
- nkd (naked cuticle)
- rols (rolling pebbles)
- hh (hedgehog)
- Tollo (tollo)
- robo2 (roundabout 2)
- Act5C (Actin 5C)
- Rm62 (Rm62)
- bowl (brother of odd with entrails limited)
- esn (espinas)
- mav (maverick)
- kkv (krotzkopf verkehrt)
- drl (derailed)
- ex (expanded)
- ihog (interference hedgehog)
- ds (dachsous)
- Ptp10D (Protein tyrosine phosphatase 10D)
- pon (partner of numb)
- br (broad)
- ft (fat)
- vari (varicose)
- heph (hephaestus)
- shg (shotgun)
- Fas3 (Fasciclin 3)
- en (engrailed)
- grh (grainy head)
- tnc (tenectin)
- ci (cubitus interruptus)
- Cirl (Calcium-independent receptor for alpha-latrotoxin)
- zip (zipper)
- noc (no ocelli)
- Lac (Lachesin)
- jing (jing)
- mthl5 (methuselah-like 5)
- Inx3 (Innexin 3)
- dally (division abnormally delayed)
- Eogt (EGF-domain O-GlcNAc transferase)
- Dll (Distal-less)
- mew (multiple edematous wings)
- ara (araucan)
- Toll-7 (Toll-7)
- ogre (optic ganglion reduced)
- CtBP (C-terminal Binding Protein)
- fj (four-jointed)
- Sema2b (Semaphorin 2b)
- sinu (sinuous)
- dlp (dally-like)
- ttk (tramtrack)
- N (Notch)
- emc (extra macrochaetae)
- eyg (eyegone)
- fz2 (frizzled 2)
- Nrx-IV (Neurexin IV)
- Gli (Gliotactin)
- klar (klarsicht)
- Psi (P-element somatic inhibitor)
- Inx2 (Innexin 2)
- tkv (thickveins)
- DCP2 (Decapping protein 2)
- kug (kugelei)
- Egfr (Epidermal growth factor receptor)
- sd (scalloped)
- Cad96Ca (Cadherin 96Ca)
- Nrg (Neuroglian)
- kto (kohtalo)
- knk (knickkopf)
- gbb (glass bottom boat)
- PlexB (Plexin B)
- fw (furrowed)
- ed (echinoid)
- pod1 (pod1 coronin)
- Dredd (Death related ced-3/Nedd2-like caspase)
- Lam (Lamin)
- Wnt5 (Wnt oncogene analog 5)
- crb (crumbs)
- sano (serrano)
- salm (spalt major)
- ec (echinus)
- shf (shifted)
- Dad (Daughters against dpp)

Gene list: phototransduction (GO:0007602)
